hypopharyngeal carcinoma cell line
Homo sapiens, Harmonizome dataset TISSUES Text-mining Tissue Protein Expression Evidence Scores

Set type: tissue
Association: protein-tissue associations from automated text-mining of biomedical literature
Measurement: association by text-mining

Genes (94):
GPR65 PI16 EIF4A1 PRKAA2 USP22 USP4 IFIT3 FPGS MMP8 WWP1 EGFR HNRNPL CASP3 TNFRSF10B AKT1 SLC43A2 TWIST1 RND3 SKP2 CDKN1A CDC25C PLK1 AATF LAMC2 MIR31
HSF2 CCNB1 IFIT1 CA9 TP53 TNFRSF10A MTAP MMP9 ABCG2 PLK2 BAX PRKDC MCRIP2 MIR210 CDH1 ABCB1 GART LSS HSP90AB1 IFITM1 AK6 TXNRD1 TRPM7 SPAM1 FDFT1
BIRC5 UROD HIF1A LGALS1 HRAS H2AX RIPK1 CFB MTDH DHFR MAP1LC3B TNPO3 TYMS FDPS C1R MMP2 DLL4 NTSR1 HMBS C1S ATM CAV1 SRSF1 CDH2 AXL
CTTN CDK4 CDKN1C MTOR MAPK3 MMP3 CAT ATG5 BMP6 ITGA6 XRCC6 TNFSF10 NRAS ILK EEF2 CD44 TGFBR1 CHEK1 EPCAM
